Organism: Nakaseomyces glabratus CBS 138
Source: Gene Ontology annotations
Aspect: cellular component
Evidence codes: IEA electronic annotation

Genes annotated directly (2):
- CAGL0B01589g: part of, IEA
- CAGL0L02629g: part of, IEA

Further genes annotated to more specific terms (4):
CAGL0E04752g, CBF3D, RBX1, CDC53

GO term: SCF ubiquitin ligase complex
A ubiquitin ligase complex in which a cullin from the Cul1 subfamily and a RING domain protein form the catalytic core; substrate specificity is conferred by a Skp1 adaptor and an F-box protein. SCF complexes are involved in targeting proteins for degradation by the proteasome. The best characterized complexes are those from yeast and mammals (with core subunits named Cdc53/Cul1, Rbx1/Hrt1/Roc1).
Identifier: GO:0019005
Synonyms: CDL1 complex; CRL1 complex; Cul1-RING ubiquitin ligase complex; cullin-RING ligase 1; SCF complex; Skp1/Cul1/F-box protein complex
Parent terms: is a cullin-RING ubiquitin ligase complex
Child terms with annotated genes: nuclear SCF ubiquitin ligase complex (4)
